Organism: Homo sapiens
Source: miEAA, miRTarBase mature

microRNAs (1):
- hsa-miR-335-5p

microRNA set: LYZL1
